CTD Gene-Chemical Interactions
Organism: Homo sapiens
Source: Harmonizome
Chemical-gene interactions curated from literature

AHR, CYP2C19, HIF1A, RORA (tetraconazole; A racemate comprising equal amounts of (R)- and (S)-tetraconazole. A fungicide used to control a range of fungal infections including powdery mildew, rusts, bunt, loose smut and scab. (Chemical Entities of Biological Interest Ontology, CHEBI_81782))
ACHE, IL10, PYGL, TNF (Neostigmine; A quaternary ammonium ion comprising an anilinium ion core having three methyl substituents on the aniline nitrogen, and a 3-[(dimethylcarbamoyl)oxy] substituent at position 3. It is a parasympathomimetic which acts as a reversible acetylcholinesterase inhibitor. (Chemical Entities of Biological Interest Ontology, CHEBI_7514))
GSK3B, LHB, POR, PRL, TP53 (Nitrofurazone)
SLC22A2 (mosapride)
CCR5, CXCR3, IFNG (TAK 779)
FOS, GRIN2B, GRIN2C (traxoprodil mesylate)
AGER, S100B, SMAD2, SMAD3, TGFB1 (protocatechualdehyde)
EPX (CDP 840)
GABRA1, GABRA6, GABRB3, GABRG2 (GABA Agents)
AHR (benzo(b)fluorene; A fluorene that has formula C17H12. (Chemical Entities of Biological Interest Ontology, CHEBI_34566))
CYP3A4 (bufogenin; A steroid lactone that has formula C24H32O4. (Chemical Entities of Biological Interest Ontology, CHEBI_31319))
F8, VWF (Anti-Retroviral Agents)
KCNA3, KCNH2 (tetraoctylammonium bromide)
CA1, CA2, CA3 (Benzolamide)
CALR, CES1, CES2, TXN, VEGFA (4-methylumbelliferyl acetate; An acetate ester consiting of umbelliferone carrying a 7-O-acetyl group. (Chemical Entities of Biological Interest Ontology, CHEBI_17763))
GRM2 (biphenyl-indanone A)
ABCB1, ABCC1, ABCC4, ABCC6 (8-azidoadenosine 5'-triphosphate)
GJA1, MAPK1, MAPK3 (bromoxynil octanoate)
ERCC6, XPC (kurarinone)
UGT1A9 (raltegravir)
ABCB1, ACHE (tariquidar)
GSTP1 (tranilast)
OPRM1 (etonitazene)
NR1I2 (Nafronyl)
CYP7A1 (7-dehydrocholesterol)
CXCL8, IL6, NFKB1 (nickel nitrate)
AR, ESR1, ESR2 (Nafoxidine; A benzene that has formula C29H31NO2. (Chemical Entities of Biological Interest Ontology, CHEBI_34881))
IL10, IL6 (mercury nitrate)
KCNH2 (amperozide)
ABCB1 (hydramethylnon; A member of the class of hydrazones that is used as an insecticide for control of ants and cockroaches. (Chemical Entities of Biological Interest Ontology, CHEBI_2630))
